# nutrient uptake: decreased (spermine)

Organism: Saccharomyces cerevisiae S288C
Source: Saccharomyces Genome Database phenotype annotations

Genes whose perturbation gives this phenotype (4):
- TPO1 (polyamine transporter TPO1): null, classical genetics, uptake activity of vacuolar membrane vesicles PMID:9920864
- TPO3 (spermine transporter): null, classical genetics PMID:11171066
- TPO2 (spermine transporter): null, classical genetics PMID:11171066
- TPO4 (Tpo4p): null, classical genetics PMID:11171066

Parent terms: is a nutrient uptake: decreased
